Phenotype: decreased length of tail
Species: Xenopus tropicalis
Database: Xenbase phenotype annotations
Description: Decreased length or shortening of the tail.
Identifier: XPO:0103577
Synonyms: short tail

Genes whose perturbation gives this phenotype (19):
- angptl4 (angiopoietin like 4): morpholino injection PMID:29017031
- celsr1 (cadherin EGF LAG seven-pass G-type receptor 1): morpholino injection PMID:17112317
- dnal1 (dynein, axonemal, light chain 1): morpholino injection PMID:17112317
- fgfr4 (fibroblast growth factor receptor 4): morpholino injection PMID:17112317
- fzd2 (frizzled class receptor 2): morpholino injection PMID:17112317
- fzd7 (frizzled class receptor 7): morpholino injection PMID:17112317
- kmt5b (lysine methyltransferase 5B): morpholino injection PMID:17112317
- nipbl (NIPBL, cohesin loading factor): morpholino injection PMID:17112317
- nodal3 (nodal homolog 3, gene 1): morpholino injection PMID:17112317
- pdss2 (decaprenyl diphosphate synthase subunit 2): morpholino injection PMID:17112317
- prdm1 (PR domain 1): morpholino injection PMID:17112317
- rxrb (retinoid X receptor beta): morpholino injection PMID:17112317
- serpina3 (serpin peptidase inhibitor, clade A (alpha-1 antiproteinase, antitrypsin), member 3): morpholino injection PMID:17112317
- smad10 (SMAD family member 10): morpholino injection PMID:17112317
- smad2 (SMAD family member 2): morpholino injection PMID:17112317
- smad9 (SMAD family member 9): morpholino injection PMID:17112317
- st13 (ST13, Hsp70 interacting protein): morpholino injection PMID:17112317
- sugt1 (SGT1 homolog, MIS12 kinetochore complex assembly cochaperone): morpholino injection PMID:17112317
- tbx6 (T-box 6): morpholino injection PMID:17112317
